Organism: Homo sapiens
Source: Probes & Drugs

Targets (4):
- SELE (selectin E): inhibitor; drug target
- SELL (selectin L): inhibitor; drug target
- SELP (selectin P): binding agent; biochemical pActivity 4.15; cellular pActivity 4.16
- SELPLG (selectin P ligand): cellular pActivity 4.16

Compound: BIMOSIAMOSE
